Organism: Mus musculus
Source: CellMarker 2.0
Tissue: Retina
Condition: normal

Marker genes (5):
- Sostdc1 (sclerostin domain containing 1): single-cell sequencing (PMID 30018341)
- Egln3 (egl-9 family hypoxia-inducible factor 3): single-cell sequencing (PMID 30018341)
- Nnmt (nicotinamide N-methyltransferase): single-cell sequencing (PMID 30018341)
- Elmo3 (engulfment and cell motility 3): single-cell sequencing (PMID 30018341)
- Tgm6 (transglutaminase 6): single-cell sequencing (PMID 30018341)

Cell type: Rheaume et al.Nat Commun.5, Retina
Cell Ontology: CL:0000740
Papers: Single cell transcriptome profiling of retinal ganglion cells identifies cellular subtypes. Nature communications 2018 (PMID 30018341)
